Organism: Sus scrofa
Source: Gene Ontology annotations
Aspect: biological process
Evidence codes: IEA electronic annotation; ISS sequence or structural similarity

Genes annotated directly (1):
- MET (MET proto-oncogene, receptor tyrosine kinase): involved in, ISS; IEA

Genes annotated directly: involved in, IEA (6):
FGFR1, HSPB1, KDR, P2RX4, PRKD2, VEGFA

Further genes annotated to more specific terms (2):
FGF16, FGF18

GO term: positive regulation of endothelial cell chemotaxis
Any process that activates or increases the frequency, rate or extent of endothelial cell chemotaxis.
Identifier: GO:2001028
Parent terms: is a positive regulation of endothelial cell migration; is a positive regulation of chemotaxis; is a regulation of endothelial cell chemotaxis
Regulates: positively regulates endothelial cell chemotaxis
Child terms with annotated genes: positive regulation of endothelial cell chemotaxis by VEGF-activated vascular endothelial growth factor receptor signaling pathway (1); positive regulation of endothelial cell chemotaxis to fibroblast growth factor (2)
